# Klebsiella Pneumoniae Infection

Organism: Homo sapiens
Source: Harmonizome dataset DisGeNET Gene-Disease Associations
Set type: disease
Association: gene-disease associations curated from genetic association studies
Measurement: genetic association by data aggregation from genome-wide association and other genetic association studies

Genes (8):
- CXCL8 (C-X-C motif chemokine ligand 8)
- IL17A (interleukin 17A)
- IL22 (interleukin 22)
- LCN2 (lipocalin 2)
- SFTPA1 (surfactant protein A1)
- SFTPA2 (surfactant protein A2)
- TLR4 (toll like receptor 4)
- TLR6 (toll like receptor 6)

Link: https://www.disgenet.org/browser/0/1/0/C0948802
